# Hnrnpk

Organism: Mus musculus
Source: miEAA, NPInter mature

microRNAs (2):
- mmu-miR-1a-3p
- mmu-miR-6240
